PMC4955732-NIHMS790110-supplement-2.pdf-14-HES6 HES6
Homo sapiens, Enrichr library Rummagene transcription factors

Study: PMC4955732
Set type: gene sets mined from supplementary tables of open-access papers
Resource: https://rummagene.com/

Genes (35):
- SRGN (serglycin)
- H1-0 (H1.0 linker histone)
- MT1X (metallothionein 1X)
- SERPINE2 (serpin family E member 2)
- ASB2 (ankyrin repeat and SOCS box containing 2)
- CASP9 (caspase 9)
- SIRPG (signal regulatory protein gamma)
- MT2A (metallothionein 2A)
- ITM2A (integral membrane protein 2A)
- NCALD (neurocalcin delta)
- SERP2 (stress associated endoplasmic reticulum protein family member 2)
- CD38 (CD38 molecule)
- UHRF1 (ubiquitin like with PHD and ring finger domains 1)
- IRAG2 (inositol 1,4,5-triphosphate receptor associated 2)
- DDIT4 (DNA damage inducible transcript 4)
- CARNS1 (carnosine synthase 1)
- GRAMD2B (GRAM domain containing 2B)
- TRIM32 (tripartite motif containing 32)
- AFF3 (ALF transcription elongation factor 3)
- CCNB2 (cyclin B2)
- RDH10 (retinol dehydrogenase 10)
- INPP1 (inositol polyphosphate-1-phosphatase)
- RNF19A (ring finger protein 19A, RBR E3 ubiquitin protein ligase)
- CEMIP2 (cell migration inducing hyaluronidase 2)
- CCNA2 (cyclin A2)
- NUCB2 (nucleobindin 2)
- SIRPB1 (signal regulatory protein beta 1)
- CDCA7 (cell division cycle associated 7)
- ANKRD55 (ankyrin repeat domain 55)
- LIMS1 (LIM zinc finger domain containing 1)
- MTUS1 (microtubule associated scaffold protein 1)
- KIFC1 (kinesin family member C1)
- ACTA2 (actin alpha 2, smooth muscle)
- AGMAT (agmatinase (putative))
- SGCE (sarcoglycan epsilon)
